Organism: Mus musculus
Source: Gene Ontology annotations
Aspect: biological process
Evidence codes: IGI genetic interaction; ISO sequence orthology

Genes annotated directly (5):
- Abcc8 (ATP-binding cassette, sub-family C member 8): involved in, ISO
- Mylk3 (myosin light chain kinase 3): acts upstream of or within, ISO
- Tgfbr1 (transforming growth factor, beta receptor I): involved in, IGI with UniProtKB:P10600 (occurs in epicardium) PMID:18718461
- Tgfb3 (transforming growth factor, beta 3): involved in, ISO
- Il1b (interleukin 1 beta): acts upstream of, ISO

GO term: positive regulation of tight junction disassembly
Any process that activates or increases the frequency, rate or extent of tight junction disassembly.
Identifier: GO:1905075
Synonyms: positive regulation of occluding cell junction disassembly; positive regulation of occluding junction disassembly; up regulation of occluding cell junction disassembly; up regulation of tight junction disassembly; up-regulation of occluding cell junction disassembly; up-regulation of tight junction disassembly
Parent terms: is a positive regulation of cellular component organization; is a regulation of tight junction disassembly
Regulates: positively regulates tight junction disassembly
